hindgut development
Drosophila melanogaster, Gene Ontology annotations

The process whose specific outcome is the progression of the hindgut over time, from its formation to the mature structure. The hindgut is part of the alimentary canal that lies posterior to the midgut.

Identifier: GO:0061525
Parent terms: is a digestive tract development
Child terms with annotated genes: hindgut morphogenesis (56)
Aspect: biological process
Evidence codes: IMP mutant phenotype

Genes annotated directly (3):
- emc (extra macrochaetae): involved in, IMP PMID:30624823
- da (daughterless): involved in, IMP PMID:30624823
- Myo31DF (Myosin 31DF): involved in, IMP PMID:30624823

Further genes annotated to more specific terms (56):
svp, Egfr, odd, kkv, sna, drm, S, Kr, ase, trh, Pvf1, bowl, cv-c, fand, Rho1, pnt, l(1)sc, SPARC, twi, zip, N, rho, pim, Pvr, hop,
spi, Smurf, vkg, hh, fkh, Dad, shn, lin, Stat92E, barr, raw, D, wg, cad, tnc, rib, crn, crb, dpp, sob, dome, byn, ecd, ac, kug,
ct, put, upd1, pbl, EcR, thr
